GLS
Homo sapiens, miEAA, miRTarBase mature

microRNAs (3):
- hsa-miR-7-5p
- hsa-miR-335-5p
- hsa-miR-23a-3p
